small uterine cervix
Mus musculus, Mouse Genome Informatics, Mammalian Phenotype annotations of single-gene genotypes

reduced size of the lower opening of the uterus to the vagina

Identifier: MP:0009226
Synonyms: decreased canalis cervicis uteri size; decreased caudal segment of uterus size; decreased cervical canal of uterus size; decreased cervical canal size; decreased cervix uteri size; decreased neck of uterus size
Parent terms: is a abnormal uterine cervix size
Child terms with annotated genes: uterine cervix hypoplasia (1)

Genes whose perturbation gives this phenotype (2):
- Fancl (Fanconi anemia, complementation group L): Fancl<gcd>/Fancl<gcd> PMID:1924340
- Kiss1r (KISS1 receptor): Kiss1r<tm1Gstn>/Kiss1r<tm1Gstn> PMID:14652023

Further genes annotated to more specific terms (1):
- Hoxa13 (homeobox A13)
